Organism: Homo sapiens
Source: Harmonizome dataset Allen Brain Atlas Adult Human Brain Tissue Gene Expression Profiles (part 2 of 2)
Set type: tissue
Association: gene-tissue associations by differential expression of gene across tissues
Measurement: gene expression by microarray

High expression, continued:
PCDHGB1, BAG6, STK38, FMR1, RBMXL1, GNPDA2, PANK2, ESPN, ZNF263, USP16, USPL1, EN1, CEP170, NPIPB8, TTC7B, ZSCAN16, NFYC, SNRPA, OR13A1, FAU, ECRG4, PRDM1, OVCA2, POU2F1, PHC2,
ROR1, PKNOX1, SALL2, ZNF556, ZDHHC8BP, FLJ37201, IFNE, ZNF670, SMARCC2, ATF1, WIPI1, ZFAT, GCOM1, PGM1, EPC1, SPPL2B, DIP2C, MGAT1, AMIGO1, NPDC1, USP51, PTCD3, MCEE, MSX2P1, GLE1,
RRN3, HNRNPH3, RFC2, ZNF599, SRCAP, FCSK, SAMD3, TRIM62, SKOR1, C2orf68, NOP56, ZC3H18, ANKK1, GET3, CDH22, TAF2, RC3H1, COPB1, DAB2IP, SF3A2, ZBED8, TNKS2, RBM14, OR4A47, TRIB1,
TAF7, NR1D2, KCNC1, DHRS12, MRFAP1L1, H3C1, KIAA0087, TRIM26, RBFOX3, HEATR6, POLR2B, MED9, LYG1, ARAF, C9orf72, ZNF121, CCDC144NL, PRKRA, REPS1, FAM218A, LAMC2, ILKAP, ZGLP1, ZNF397, MMS19,
DEPP1, MAN1C1, CYP4X1, GPR19, CYS1, CLCN2, MBTD1, C14orf132, HLTF, GUSBP2, TMEM128, HYI, LOC285074, ZNF567, RBBP4, CWC22, CCDC57, ZNF830, TEPSIN, NCAPD3, RBM12, EWSR1, EIF3G, ZNF256, RPA2,
CIAO3, CCNL2, ZNF774, H3-5, PPARG, ZNF202, NCR3, NRIP2, RNF222, PLCH2, BARHL1, MAST1, ARHGEF10L, KCTD5, QTRT1, CAPN10, NFIX, MATCAP1, H3C8, NPM1P39, LMNB2, SLF1, GINS1, KIF2C, ADAMDEC1,
BRAT1, FAM131B, CHRD, RMND5A, ZNF134, ATAD5, ETV1, TGFBRAP1, NPPC, LYST, PCDHA13, B3GAT3, PCGF3, SCAF8, UPF3B, LINC01089, SLC26A10P, MESP1, CLSTN3, UNK, FZD10-AS1, H3Y1, CNOT6, NDUFB11, GABRD,
NPIPB5, SLIRP-OT1, GOLT1A, RPAIN, XRCC6, SLC39A1, ABHD17AP3, PMF1, PPP1R13L, YEATS2, FANCA, ZKSCAN5, ETAA1, METTL13, TMCC2, LRCH3, RAD51C, HAUS8, CSNK2B, C17orf100, CDKN1B, LTK, EDEM2, ABHD2, PRXL2C,
NAE1, IQCC, CARMIL2, MARCO, EXOSC10, ZNF607, FANCC, RAD54L2, CREB1, ZNF44, PPT2, ZNF343, SAMD10, ROGDI, PHKA2, SZT2, SCNN1G, CARS2, INTS10, VIT, POU2F2, POGZ, KLF9, ING2, DEK,
CFP, CREB3L4, C8orf76, CWF19L2, VPS54, LOC220729, PARPBP, TRAPPC11, ARID4B, GRID2, FBXL15, ZNF700, PGBD3, PHOSPHO2, ZCCHC3, CCDC138, ATP11B, GGH, RPL23AP32, NUP107, EPB41, OSGEP, PRDX5, PIP4P1, PDE3B,
BDP1, THOC5, TRPM7, F2, DNAAF2, CDPF1, PLPP6, LOC728637, FAABTP, POLR3K, RSF1, DNAJC12, PCDHGB8P, AP4M1, LIN7A, ZNF521, DTX3, LY6G6C, DIPK2A, LOC646670, DIPK1B, BCL9L, MATCAP2, SEPTIN12, PCM1,
ANKRD28, OBI1, TARBP2, C5orf46, OR5A2, LETMD1, BAHCC1, ZNF300, CCT8, ICA1L, SPRR3, NUBP2, TFB2M, NT5C1A, FOXJ2, IRF6, QRICH1, SETX, PPIP5K1, PTPRB, ZBTB9, CACNA1A, EP300, MAGI1, PNISR,
RPH3AL, LOC100288893, SRA1, TAS2R19, TCAIM, IL37, ZNF140, PRR14, TAS2R5, FOLR1, LOC728485, ZBTB38, NPIPB15, PCGF6, RABGGTB, DHX29, CRIP3, ERMARD, NAAA, CICP26, ZNF582, TIA1, RNF112, ANKRD36C, STX10,
RDH5, CSNK1G2, CRELD2, NSMCE4A, GNG13, CDK9, PLAGL2, PRO2012, ZC3H4, ADAMTS18, HNRNPA1, IFT38, PMS2P10, CAPN14, NTF3, POP7, SPMIP10, RIC8B, EDEM3, CXCR2P1, ZNF154, HNRNPDL, GLRX, TK1, ARHGAP29,
LINC00265, USP20, TMEM266, TIMM13, EZH1, CCDC18, GMPPA, ZNF540, ZNF175, PPP3CC, CTCF, RPL34, CHD8, PEF1, PAXIP1-DT, MBD6, CASP3, MARK3, DPEP1, MED20, PLK1, MALT1, FASTKD1, LOC100129104, DNAJC25,
COX6B2, FMNL3, TFAMP1, IGHMBP2, MRPL54, TOP3B, GUSBP11, STARD10, ZNF75D, PCDHGB4, GAK, PRM1, TIMELESS, PCNX2, AGAP11, WFDC1, TMPO, DCP1A, CYP39A1, TRIM39, ZNF439, CLEC11A, ARMC7, UBAC2, STK10,
ZSCAN32, CAMK2B, SRGAP3, WDR73, ZNF526, COL28A1, CALML4, ZNF566, ZNF761, HOOK1, TUG1, EIF2S2, TIFA, KATNA1, ZNF514, FAM184A, FXYD2, ZUP1, TCEAL6, ZNF764, SPEN, SPTB, TNRC6C, ADAM22, BORCS6,
DELE1, NPEPL1, UNC119, RAPGEF6, GNPNAT1, FGF5, DUS3L, PRR16, U2AF2, COMMD2, BICD2, HNRNPA2B1, ELK4, SPATA9, SPART, KIAA1586, NHLRC4, PCP2, NFYA, SRRM1, CDAN1, TRIM74, SERBP1, SSC5D, LYN,
FLNB, NUAK2, NUP62, GPBP1, POU5F2, MGC16142, EYA3, DDX55, POLD3, SYNE2, KLC2, ZNF23, ZNF304, CSTF1, TMEM35B, DECR2, SLC25A5, PPP1R3E, RFWD3, SLC71A2, RNF183, NACA, CSK, RPS15A, ALG10B,
PLEKHA8, RRS1, RUVBL2, ARID3C, PPP6R3, GJB5, ZRSR2, TRIM52, C1QTNF2, FGFRL1, CCZ1, PRKAA2, MSANTD2, GPT, GGT6, GLA, AOX1, ICE2, ZNF222, MRPL38, NFRKB, NCOA3, VWC2, MED13L, RABL6,
RNF150, CASP8AP2, APOO, NKX2-1, RPL29, OR13J1, SMCHD1, TBP, CPN2, PRSS30P, SPINT2, MAU2, SSRP1, L3MBTL2, CTDSP1, MRPL27, HYMAI, RPS6, CFLAR, OR10K1, KCNRG, AARS2, ELOB, MLXIP, ACSM1,
PKD1P1, RPL37A, HNRNPU, SUGT1P3, TXNL4B, SF3A3, RIPK3, SOCS5, HAGH, LSM14A, GKAP1, LOC729409, LOC441728, CACNA1G, MAGEE2, FAM153A, DCAF8, ZNF781, HSD17B1, KIF18B, LINC00619, CAMSAP1, LOC284837, SMC3, TAS2R45,
LGR4, PRR11, TET1, MMP9, CPSF4, HNRNPA1P12, ZNF534, ELAVL3, GALNT7, PHC3, AMZ2P1, GCN1, IRS1, CCDC144A, YAE1, RANBP10, GTF2A1, EML5, BPTF, RINL, HLA-DPB2, PPIG, CNOT2, IGSF21, NUDCD1,
SCGN, TBCCD1, MATN1, RBMX, GCNT1, FOXD3, SLC25A39, PRLH, C12orf56, TMEM218, NECAP1, CCR3, MGA, MOGAT2, LCE2A, EZH2, HS3ST3B1, PRPF38A, SNW1, DDX5, NUCLEOLIN, PPP1CA, GON4L, MRFAP1, VTN,
FLJ33534, PABPN1, WDR62, PTCH2, SLC36A1, ITPKC, DOP1A, CEP295, PCDHAC2, NAPRT, UBE2I, PTOV1, COL27A1, WTIP, RRP15, PGK2, FAF2, MAP3K6, LAMB1, ZNF382, JMJD1C, SUN5, AMER3, DCUN1D3, MCM8,
NAA16, ZNF34, UXT, DGKG, CCS

Low expression (2419):
CAT CDH11 SLC39A11 BMP2 PAMR1 EPB41L2 PRKCA MRO RXRA RGL3 KPNA3 SLC9A9 LOC150519 POU3F2 CDK6 GPC4 MKRN3 NR2F2 TENM4 STON2 DUSP22 KCNE4 PTPN13 PCDH17 SHROOM2
CCDC150 BDH2 F3 FYCO1 SLITRK1 SLC30A10 C2orf80 SELENBP1 ARAP2 ERMAP CMKLR1 OMG GGTA1P COL11A1 TGFB2 MYO10 VSTM4 ITPR2 ETV6 SOX5 TCF7L2 ADGRG6 C4orf36 NAV1 FOXO1
P2RY6 DCX SHC4 PARP9 SGCD SOX6 JAG1 RHOBTB3 SLC1A1 TNIK ZEB2 ITPRIPL2 CXCL14 KLRC1 TRUB1 CABLES1 GRID1 LHFPL3 SIGLEC10 GRAMD1C OLR1 CXCL2 PDZRN4 CXADRP3 PCYT1B
MMS22L INSYN2B APBB2 PDGFRA NR0B1 POU3F1 TOX2 C1QL1 PSAT1 LTBP1 ACADL GOLIM4 PDLIM7 SLC12A6 FKBP9P1 MT1A PTGIS TTC28 E2F3 RGS18 TMSB4Y KIF19 ITM2C TNFRSF10B FTH1P20
BATF2 PRKD1 PCDH20 ACKR3 FERMT1 MTA3 RAB7B CD84 GSTT2 HMGN5 NCAM2 HSP90AA1 NOTCH1 PLPPR1 MNDA ANGPTL4 RASSF5 GVINP1 SERPINE2 GPR88 IER5L ITCH MARCHF4 TRPS1 PDE8A
TEK ACSS3 TSHZ2 PRR15 SASH1 KLRC4 OAS1 PDE4B RELB THBS4 PTPRF DDX60 VSTM1 CTTNBP2 HMOX1 ZFHX4-AS1 CCDC152 TMOD2 SHROOM4 C1D S100A1 GPM6B SHB IL13RA2 STX17
GM2A PID1 TNFAIP6 FANCL PRDM16 HYOU1 MPST BZW1 TAFA4 GNG12 SH3RF1 LINC00652 SLITRK2 PLPPR5 PABIR2 CASP7 PLEKHA2 PHF11 NLRP3 SH3BGRL LUZP2 PLXND1 PTPRK MN1 DOCK4
LGI4 GPATCH11 HES1 NEK7 MAP4K4 GJB6 CDV3 LCP2 ARHGAP42 OSBPL10 SP140 TNNI3 JCAD SPTBN1 LINC00839 CDH12 MAFF TNS1 IRAG1 CEP41 P2RY12 SLC2A5 SP110 EVI2B SH3RF3
CTSC WBP11 CNKSR3 TMEM150C EGLN3 LINC01102 VAV2 SOX11 NCKAP5 ZFP36 ZFP69B HTRA1 CCND1 PARP8 ARRDC4 WDR48 BCL2 GBP2 SLC25A18 PTPRG ITGA9 PHLDA1 CTSO LRFN5 PTPRC
HTR4 PLPPR4 IFI44 IL6 EFCAB11 TRIM5 KIF11 OLIG1 GPR17 PPP1R3C MSH3 CSDE1 RAB8B SERPINB8 PPP2R5A GLUL CRYBB1 CST5 C4orf50 ATP8A1 SCD5 ZZZ3 INPPL1 BATF DUSP18
FBXL7 MAOB GRAMD2B TAFA1 PARD3 SYNM HHEX MEST ZNF396 FTL PLAAT4 ATP2C2 SLC12A7 GAB1 LRRC7 DRC11 RBM20 MTURN CYBRD1 ALDH6A1 LGALS9B HS6ST3 AMOT CRIM1 LRRCC1
RNF141 PIK3AP1 WASL B3GAT2 ABCA1 CDKN1A LRP5L SACS BCL2L11 RIN2 GNG8 PCED1B AKAP19 FGD3 FAXDC2 KCNIP1 GNPDA1 PCSK5 EXOC1 CYTIP LZIC EXOC6B JAM2 RBP4 CENPE
THBS2 EPCAM ZNF710 ANK2 PTGES3 ANKRD7 PITPNC1 FAM174B CH25H HEPACAM DEMA1 ATP1A2 DOCK1 GLDN GALM CD22 ENAH MT2A BARD1 CSF1R C1QC AP2B1 CCDC158 SQOR TMEM44
C1orf52 MINDY4 GAS2 APLF NRP2 PMP2 ZNF106 DISC1 NKAIN3 IFT80 TBL1X ANKRD30BP2 ASCL1 REST EIF2AK2 SLC1A2 RMI2 LIMCH1 ZMYM2 GASK1B RAP2A MLEC SDC3 ADI1 TMED5
KCNQ3 AK5 PDK4 CLINT1 APC SPOCK3 FGF1 SAMSN1 SIGLEC11 TMBIM6 REP15 EIF3J GPR179 WDFY4 ANKMY2 VMA21 DUSP6 MYLK HMG20B ANO6 WWC1 LRP2 IL18R1 PRDX6 PLXNA4
GLUD2 IL13RA1 SIPA1 ADCY7 DSC2 FAM13C ACVR1C CD38 DCHS2 PEBP1 OR7E36P SERINC5 MT1E LOC729305 RFX8 LOC339352 QPRT C1QTNF7 LRRK2 NEDD9 KCNJ5-AS1 MBD2 HMGB1P1 ZCCHC24 PTPRE
RENBP OR7E156P TNFRSF1A PRRG1 SPATA4 DACH2 EYA4 MAOA C12orf76 CPT1A MBOAT2 ACY3 DMAC2L ARID5B PREX2 CDRT15P3 ACAA2 DRC2 CPPED1 MRPL19 P2RY13 CYRIB LOC344593 SMARCA5 COL12A1
LIMD1 APOC2 CD109 MMD2 ETNPPL BMP7 METTL8 DEPDC7 GPR183 CPOX IFIH1 ARSF ADAMTS19 YWHAEP5 LAMP2 SCARA3 PCDH15 DSCAM GRM5 MBNL3 SAPCD2 TACC1 PDE6B PRKG2 SPX
CSF2RA NPL ACRV1 IGSF1 PARD3B HERC5 NT5E SHE SLC35F1 DPP10 APCDD1 MAST4 LOC727799 MLKL SOX9-AS1 NRAS WDR43 NOTCH2 PTP4A1 HSPH1 FTH1 PPP2R2B LMO3 DNAAF1 CNOT11
TRPM6 FAM184B TSPAN31 LIFR NAALAD2 OTUD6B SH3BGR THEMIS2 PTPN11 TRIM34 ADRB2 TRIM14 NOG SAMD5 AGPAT3 HYCC1 SLC25A33 NNT BTG3 MIR100HG CEBPB MRPL1 ADCY5 WIPF1 YBX2
TPP1 SLC14A1 CCDC88A KCNK2 MAPRE1 CCDC127 PTGDS APOC1 TMEM123 PALM2AKAP2 CCDC25 ABITRAM TRIM71 RUNX1 RAPGEF3 RALA MT1M AASS LOC100289058 SDK2 CYB5B GRIA3 ARNT2 ADGRG1 MSN
SOX2-OT SAT1 PDGFC CLIC4 SARAF CXCL1 PLXDC2 NIPA1 CGNL1 XRCC4 SOX2 KPNA1 MGC2889 DDN EPS15 BCAP29 MAN1A1 CPM SPATA6 ARHGAP6 TAOK1 UTP25 SUCLG2 CAMK2N1 CDC14A
SLC19A3 CTTNBP2NL PLD1 STAT4 CETN4P CSGALNACT1 CHI3L1 DNAJB1 FBXO32 ZFHX3 GUF1 TET2 TRIP12 PODXL INF2 HENMT1 NUDT3 ENKUR CHL1 IKBIP RGS14 NEK6 GDPD2 ENDOU SNTA1
ACBD5 CCDC191 PRTFDC1 MAPRE2 C1orf198 RFTN2 TRIM58 NEK11 RAB5A GLUD1 MGAT4C C1RL DNAAF11 ALK C6orf62 HHAT KCNJ10 SYT6 PAPSS1 RLIM DOCK10 LOC442113 NLGN3 DYRK4 CENPO
CAPG RAB6C CALHM6 PROM1 NEK3 CAST LHX6 PDCD10 SHC3 ASCL2 ADM OPHN1 GLT8D2 TBX3 CX3CR1 IFNAR1 FRG1BP LINC00320 ZMAT3 FAM124A CD86 TLR3 AQP4 GALR1 C8orf48
PDGFRB NMI IFT70B PRELID2 DNAJC13 PREX1 PXDNL MAGT1 KIAA1671 NCAN IGFL2 SIK1 LOC440934 HSDL2 FGD4 GAB2 CXXC4 SH2D2A SYNPO2 GPATCH2 NEMP2 C16orf46 YES1 ACSBG1 RNF125
TAPT1-AS1 RBM43 SARDH LOC145837 CHMP4B MCUB NPAS3 CAVIN2 TRPV3 CGB1 KCNT2 ARL8B PAM LACC1 LOC100130691 PEBP4 SMAD3 ITGB8 HMGB3P1 BORCS5 NTNG1 NRCAM C1QL2 SRP14P1 GARIN1B
MARCHF1 MDFIC SPTLC2 DNAL1 SUSD5 RAB7A FBXL13 PPP1R2B ITGA6 GRIN2B SERPINI1 LRP4 PEAK1 CDH2 HTR7 PRDM5 TEX26 IFT70A OAF LACTB2 ABR CRYGA PRSS35 UBE2V2 HEPH
EXD2 GLI3 RAB2A HPSE2 MAN2A1 QTMAN CCDC71L ACAN PEX2 ABCA8 LARP1 BASP1 HMGCS1 TCIM TSC22D1 ITGA1 KCNJ2 QRFPR IMPA2 CTNND1 HNRNPH2 KIAA1217 ERBIN TBC1D22A NCBP2
YBX3 ALDH4A1 DDA1 SLC15A3 DNAAF9 SEMA6D NDST1 TLN2 INPP5D ANTXR2 MOCS2 LAMC3 OVOS1P FNIP1 HSP90B1 SRI CXCL12 SAMD8 MT1L ENTPD1 RORB PTPN5 ICAM1 DCLK2 SMURF1
STXBP6 CLCN3 CHRNA7 ADAP2 FGFR1OP2 MR1 NPY1R CDC50A DNAJC5 DPYD SREBF1 ALDH5A1 EGFR USP14 CASC2 HSPB8 SMOC1 KCNA4 LEF1 HRH1 RIOX2 GPR137B SLC43A1 ALDH7A1 HSPA4
GXYLT2 SYT11 RAB3IL1 MERTK SCARB2 SCARNA17 BTBD1 CHEK1 GRAMD4 RAB10 TCP11L1 TM7SF2 BLOC1S6 BBOX1 LRRTM4 PHLDA2 ADGRL2 TMEM167B RASAL1 LOC100240735 IPO11 SIRPG SNX1 ZFP36L2 LHFPL5
SNX7 UNC5C PHGDH TXLNB GPR149 ZFP36L1 GRIP2 TENM2 LINC01098 FIGN OCIAD1 PDCD6IP ELFN2 GOLM2 CD52 CMTM3 CPD PTGER4 ANKRD50 COL14A1 NGF FERMT2 C21orf91 FYB1 MT1G
FSCN1 CSPG4 TGFB1 CABYR FTHL17 PDZD2 MT1H ANO3 SLC25A51P1 DMRT2 TMEM45A RALB DIMT1 MKX LDB2 PABIR3 ITGAD RLIMP3 NDC1 CAPN13 OSBPL8 LHPP MBNL1 PNLDC1 TMED8
ARHGDIA POU2AF3 MOGAT1 NABP1 PPFIBP1 ASPA NCALD ISG15 ETFRF1 CFTR DOCK11 NETO1 SH3BGRL2 PPP2R5C P3H2 ARPC5 TRAPPC10 ATF3 HMGB3 DYNC1LI2 SEPTIN7 NTSR2 DTX3L TBL1Y COBL
SLC49A4 TOX MGC16275 HIP1 LRRC8C UACA ZNF277 ZNF503 GSAP ATXN10 FILIP1 TPPP3 RABEP1 LINC01233 TMEM196 SHTN1 CDC42SE2 KIF6 CCN5 LIPA ZNF883 TMED2 LLPH STK32B TTC29
AKIRIN2 SLC10A4 MYOF OLFM2 FMN1 NRG3 RNASET2 BACE2 STAT6 VSTM2L GADD45A PI16 DPYS TMEM135 NOTCH2NLA TEX15 CCNI2 DIPK1C BIN2 RLBP1 CD248 SLC9A2 PAWR ATP11A TMBIM1
SGMS1 LOC441601 IFIT3 LRIG1 SECISBP2L USP6NL DIPK1A SYNJ2 FAM161B TAPBPL RCBTB1 LRTOMT CR1 RBM34 BCAN ICOSLG OVCH1 CD276 IQCH GPD1L LOC400750 EHF SCO1 ENOSF1 NTN4
MGC45800 TMEM229A KIF2A SUB1 SLFN5 OC90 TRIM6 PDGFD KLRC3 PHLDB2 EDIL3 PIP4K2A FAM167A C20orf96 GALNT2 WNT10A ATP2C1 MXRA5 CFAP73 ASB5 CYTH4 NFE2L1 GHR SSC4D DIO2
KCNIP3 LGR5 RGS4 ENOX2 CNDP2 ST6GALNAC3 THNSL1 NECAP2 ATRNL1 ABCA9 RASA3 PDE11A FAT3 NEURL1B PACRG TP53I13 DCC TAF13 CRISPLD1 PLEKHB1 TDRD10 SGK3 PALLD BLNK LINC01260
FRAS1 SLC17A6 RAB6A HMGB3P6 RSPO4 TFEC FIBIN BAALC S100A14 SESN3 FKRP DLEU7 BRINP2 DRC9 MAST3 RAB30 DNAJB4 CCDC90B ALKAL2 SEPTIN10 WDR35 IGSF11 GALNT15 SYT16 BLID
ARHGEF10 GFRA1 KLRC2 RAB40B MIS18BP1 CHST15 CACNG1 GDAP1 ACBD7 UBE2L3 PRICKLE4 BBS12 SCUBE1 ECHDC1 B3GNT7 ENY2 CMAHP HMGB3P22 CCN1 LOC100289350 UTRN DESI1 SYT17 NLN GNAL
MBP IMPACT EZR LIMD2 FOXD1 CSRNP3 NXPH1 RNASEL TTL SLC7A11 MX2 UGGT2 UHMK1 CFAP20DC PRICKLE2 PTPN14 TLR7 NRSN1 SAMD15 NTF4 ADGRE5 PCDH7 ANKRD45 HHATL XAF1
SORT1 SLC24A1 AZIN1 PTPRH NRARP PCOLCE2 POPDC1 OR2L13 KLHL4 ARHGDIB AZGP1 CNN1 P2RY2 TIMP2 PNPLA8 ATAD2 MYO1E NOSTRIN SIK3 TJP1 ITGA2 DGAT2 DNAJC15 CASP10 DUSP7
MYBPC1 GAST PRXL2A CST3 RHOC CNIH3 ACTR2 LCA5L MT1B FTCDNL1 LRRC55 TAC1 WDR47 LOH12CR2 SIGLEC8 CCDC87 CHST1 QTRT2 ZWINT NEK10 BEX3 DACT3 CHODL SPEF1 PLCG2
RBM24 RND3 NUS1 ADGRF5 TLR5 MILR1 FLRT2 USP43 ZSCAN5A COPB2 ZMPSTE24 EFHD1 ARHGAP25 EGR1 LDB3 ZDHHC24 RAB31 BDNF-AS FANK1 HS6ST2 NUTF2 DCUN1D1 LAMA4 LINGO2 STARD13
GIMAP4 MTAP CD226 VRK2 ITPKB NDRG1 EIF4G3 MET CRHBP GLTP CAB39 ATP13A4 CD164 CHEK2 ACOT13 TBXAS1 WBP11P1 PSRC1 TANC2 AGRN FGF7 ARHGEF6 SLC25A48 ZC3HAV1L LBH
LOC729683 ZMAT4 VWA1 RDH10 ACOX3 WNT3 ADRA2C YWHAE FAM204A SFTA1P DAPK1 ITGB3 SLC6A1 RIMBP2 MGC24103 LCNL1 KANK4 SNORC PFKFB2 ZNF217 CYP2B6 SURF4 PLIN3 RTN3 CDH4
CDKN1C CYP1B1 HIP1R LOC100288929 KIF13B GJA1 TLR4 ALB MID1IP1 SNX9 RFFL LPAR6 RHOQ C1DP3 S1PR5 TTC23L GALNTL6 MYCNOS TMEM232 LRATD2 RHPN1-AS1 LIX1 ZCCHC17 PFDN6 SERPINH1
PXMP4 TSPAN6 MAP3K8 GYG2 SCG3 MRAS AJAP1 BCAS1 AMZ1 CSMD3 ARFGEF2 SPRR2G SH2D5 CTXN1 HSPA2 ISOC1 CERS1 OR7E24 ADRB1 GABRG1 FZD4 ZC3HAV1 PLIN5 UNC93B1 RASGEF1B
ZEB1 LOC100129034 ANKRD55 CSRP1 RASAL3 GNG10 RANBP3L ASAP1 NDUFAF8 CRYGD EYA1 PLB1 STAM2 HSF2BP CELSR2 MVB12B FAM171A1 SMAD2 DNAH9 NRP1 SPR ARLN SAR1A RNF11 ABRAXAS2
SEC14L2 RNF144B VPS41 POU6F2 SRPK2 PTRH1 TOMM34 ANO2 PPP2R2A GLRA3 MTMR6 SLCO1A2 SOX3 HAVCR2 NADK2 MPEG1 NAT16 B3GALT2 VANGL1 SLC2A4 VSIR MAL NMNAT1 ISG20 GBP4
DIAPH2 EVI2A CASTOR1 FXYD5 NPNT FKBP5 SGK2 ANO5 STX17-AS1 UBLCP1 H2BC12 COL25A1 RSAD2 TMCC3 KRT86 SSTR1 CTAGE11P PDZD8 PCLAF TOP1MT LOC100129361 TPPP PCGF5 VSTM2A FBLN2
PLK2 FGD5 BMP8B WWTR1 GNB4 ERLEC1 LOC389199 NEO1 CFAP221 SLC66A3 XKR9 C5AR1 RRM2B TM9SF3 EML1 FBLN5 ZNF516 C10orf90 HEATR5A MACIR IL7R MATR3 ATL1 ADAMTS1 STK3
ETS1 FLI1 TMEM140 GEM HBG1 PMP22 IL10RA PAQR9 QKI GABRA3 FAM225B HOXD1 ARHGAP28 GMIP WNT6 OLIG2 HBQ1 MT3 BICC1 GNA12 PDYN CHMP2B CDH19 GRIP1 RHOBTB1
SLCO2B1 LINC01551 ELFN1 ADGRB1 SNX22 ACLY FOXA2 NFASC TNIP2 LMO1 LILRA1 GNAQ C1orf54 NLGN4Y LYRM9 CEBPD PPFIA2 BBS2 PLEKHG1 ARHGAP18 OPA1 BMP8A FMO4 APP MND1
SLC40A1 IL1RAPL1 CREM PDK3 RAMP1 TMEM119 TOX3 HTR1D PPP2R2C MAMLD1 RHOB TMEM47 PRORP PLA2G4A PPIC ADAM28 GLIS3 CTNNA1 VWA5A SCARB1 DENND1C LIN28B CAP1 PLAU LGALS2
DDX3Y RHOJ KALRN NIM1K PSTK ENOX1 DHRS3 PDE7B SUDS3 DYNC1I2 JUNB DRC8 UBXN8 FAS DMWD PALS2 TTYH1 PJA2 MOCS1 SPATA24 SYT10 CEBPA KIFC3 PLPPR3 ID1
SELPLG KLF4 EFL1 NECAB1 HEG1 SLCO1C1 PACC1 FABP3 CINP FGFR3 TNFAIP2 BIRC3 ZRANB3 SPACDR NIBAN1 CCDC159 DNAJC10 EMP1 NECTIN3 TATDN3 SPSB1 DHRS9 RAB22A CLIC5 PARP14
TRAF5 WDR1 CCDC14 ARHGAP1 FADS2 KCTD16 HRK SUSD3 FAR2 MLF1 FZD5 SH3BP4 RGS1 BEND5 NICOL1 L3MBTL4 STEAP1 MARCKSL1 COL9A2 RASAL2 PCDH10 DLAT TRIM56 ARID5A SMARCA2
KIF9 SCOC GCLC LMBRD2 PIK3R1 PLCB2 KCNB2 SLC7A2 VAV1 VXN ST6GAL1 GTPBP3 ANHX CCR1 RPRD1A APOD MAP3K7 TLK1 GNG7 ANKRD30BL CMPK2 ERBB3 SYTL5 NOP16 INSM2
LINC00319 PPEF1 PRDM10-DT B3GAT1-DT CHORDC1 VASN SCD UFL1 ABCC4 PEDS1 IRF9 CLPX PRR5L SKP1 NEFL FST AR MAPKAPK3 DNALI1 RNF13 IL4R ADGRF5P2 MRPS33 SMIM7 LY96
PPIF MDGA2 SRGN TSGA10 APOL6 RCAN2 NSUN3 EPAS1 SLC22A23 TRIM22 SENP5 TEAD3 KDM1B COL9A3 WNT4 MITF PAX8-AS1 OSBPL6 SDCBP TRAF3IP3 DDX60L SVIP DNAJA4 TENM3 TMEM171
CTNND2 CTNNA2 TPD52L1 HSPA5 TMEM144 HNMT ZNF469 IFI16 ARC MRPL35 SEMA5A OSBPL1A C6orf89 MAFK SILC1 TMEM176A MPL PCDH11X DNAAF19 AGTRAP LRRC72 SOX13 CALML3 CDC42BPB MTX3
CC2D2B CORO6 BCL11A LINC-PINT GRSF1 CHP1 KCNQ1DN CHST3 SOX8 FBXO36 AMOTL1 CRYBG3 GREM2 BRAP VCPIP1 HDLBP STAT1 USP32 FAM111A C1orf53 RGS10 RHOA NPC2 KIF21A TRIM15
SPTLC1 DENND1A RTKN MFSD6 KLF5 DPYSL3 APBB1IP OXTR ADA EMX2 DLC1 SMAD9 ELL2 WNT5A MTHFD1 DRD5 CELF2 PLS3 MCTP2 SEMA4A EIF5A2 RAB27B NECAB2 MYRF STS
PCDH11Y OSBPL3 DLX6 TBC1D22A-AS1 CDH6 TWF1 HMGB3P27 HDAC1 ALDH2 TXNDC5 AKR1C3 CCNY GIMAP8 JAKMIP1 GPR160 MIR4435-2HG EPB41L4A AHCYL2 ARHGAP36 ANKRD24 SNX19 DYSF NEU4 PHYHIPL FAM9B
UBAP2L FGF2 PAPSS2 HCFC2 RASL10A DOCK6 HERC6 TLL2 GMFG ACOX1 PRR18 DPY19L4 GPATCH4 CACNA1H RAPGEF5 FANCF DPH3P1 ZNF473CR LINC00689 PHF21B PADI2 SLC48A1 HACD4 ADSS2 RAB36
NKG7 CRH GRIN3A SRD5A1 TXNDC17 FCGBP C3AR1 CFD LGALS8 IFT54 SRP19 B3GAT1 EPHA5-AS1 PLEKHG3 OSCAR CHRM3 INTU LAMA1 AAGAB GPC5 NIPSNAP3A ABCC9 MYO1B ALCAM IFITM3
DGKB CD69 GUCY1B1 APOLD1 LOC729680 KCTD4 HESX1 MTMR10 SDAD1 CD27-AS1 PCDH18 SPIN4 LHFPL2 SIL1 SYT5 NEFM CXADR HEMK2 ZNHIT1 XPR1 SLC12A8 ATRN FAP PIEZO2 LOC728673
RAP2B PRKACB NLK TATDN2 SHISA7 PACRGL ATP6V0A4 PPP1R3G PTCD2 DYNLL1 FBN1 CCN3 HSPA1A COL1A2 COX16 KDELR2 MSL1 RPA4 PLSCR4 ARL1 VIM TAX1BP3 STOM FAM181A DUSP19
ADRA1D LRP11 SHISA4 FCGRT PSME4 HTR2A ABHD16B SOWAHC RHOT1 RGS2 ST3GAL5 ARPC3 COPZ2 XRCC5 ARRDC2 LCE1D PTGFRN HSPA13 FGFBP2 ACTN2 PPP2R3A ARHGAP32 HIPK3 CYFIP1 SLC29A3
EXOC5 MON1A VGF PAQR6 SEC14L5 MAN2B2 DCUN1D4 MEIOB MRC2 SPRED1 DPYSL5 AP1G1 ROPN1L GNL3 SPPL3 FN1 FGR FUNDC1 SH3KBP1 PCDH19 TP53TG5 CETP STBD1 RHOU GALNT10
UBE2Q2P1 LINC03122 RIPOR3 CFAP206 NKIRAS1 CORT PRKAG2 CREG2 WDR7 H2AX TRIM49B TMEFF1 CYRIA IDS G3BP2 KRTAP19-8 SLC25A20 TOMM20 SATB2 CARD10 OSCP1 TOR1AIP2 P2RY1 WLS CD34
ANLN ECE1 ULK4 SLC30A9 TWSG1 AADAT DLGAP4 SPAST TLCD5 PLAAT3 NHSL3 TMEM131L PIH1D2 CCNYL1 CAPZB CPO FCGR2A EPSTI1 ATP6AP2 CACNA1E DHCR24 TNC COL4A5 NORAD PPP1R16B
CACNG6 SYN3 SLC35A2 TTYH2 RHOBTB2 TMC6 UBE2H BLTP1 LIAS CX3CL1 ABLIM2 CDC42EP2 NME9 FMNL2 SLC7A10 KPNA4 ERO1A LDOC1 PWWP3B TESPA1 KICS2 POU3F3 PTGES MRC1 TBX2
ERMN PDLIM4 ATP2A2 ACSL4 BHLHE40 B3GLCT PTDSS1 BAMBI CCL2 PNPO RIPK2 KIF17 CNP TOR1AIP1 STING1 SOX21 CFAP157 TP53BP2 SH3GLB1 ARL15 CYP7B1 CDC14B SLC35D2 NPHP1 KRT17P5
STUM BRCA1 PCYOX1 CDKL2 ZMAT2 CYLD PGRMC1 GRIK3 NBL1 FYRD1 CAMKMT ZNF610 CAMKV YWHAG NHS DNAJC11 FOXQ1 VBP1 PRKCQ-AS1 CCDC68 AKIRIN1 PCSK1 CDH9 FRMD4B GTPBP4
HBG2 RASL10B ASB18 CD4 CCDC169 PFDN1 HSDL2-AS1 ST13P18 LINC00654 B3GNT9 C11orf97 PLEKHO2 CHRNB2 TPM3 CEP20 TRIM59 EPHB2 ARMCX3 LHX2 NCEH1 NDUFAF2 CALU HSP90AB1 PRDM16-DT PECAM1
CES5A KCNN3 COBLL1 ARHGEF5 TSPAN3 ZNF860 SEPTIN2 FRMD4A GPAM GLRX2 HSPD1 PRKAR1A CCDC85B RXRG GDF1 DLX1 LRMDA ALDH1B1 WASHC3 ARHGEF4 PFDN4 HTATIP2 GNAO1 PIP4K2B BROX
SLC39A10 ANAPC15 CPNE8 ARMCX2 EMX2OS SLIT2 LOC100130264 MALL INSYN1 SLC30A1 ANKRD33B CRBN FAM86C1P ARL6IP5 ACVRL1 GPRC5B VSIG4 ASXL3 IL1RAP ADIRF MRAP MASTL SORCS1 TSR1 CDK5R2
ARHGAP24 LYPD1 ZNF593 LGALS9C WWC2 CCDC170 ATP6V1D SYAP1 PFKFB3 BBIP1 LOC389607 AP3M2 DRC10 RNASE6 KCTD20 HSPA12A CBX1 KCTD10 SLC38A3 LOC729722 ADGRD1 RYR3 ADK AGBL4 TRIM48
TYW3 PALMD OR5L2 RASGRF2 BRD3OS RBMS3 CCK WNT7A KCNH5 MEAF6 TYROBP RNF213 OAT TMTC1 GLOD4 FKBP9 GSN ATOH8 RCBTB2 EFHB ARHGAP35 LINC02716 EYA2 CMIP PGAP2
TMEM33 RSPH1 SRD5A3 PDP1 RRAS ZNF517 PRXL2B KIF5B TTLL7 OLFM4 PDE8B MYH15 STX7 SGIP1 LRRC75A RECQL5 FNDC3B AIF1 PMEPA1 PRMT2IP SFRP2 LST1 HOXB7 FCGR1BP TBC1D14
FAM20A SIPA1L2 LINC01140 USP12 LOC399815 UBALD2 PCYT1A CT45A1 SSR3 ZDHHC20 GPIHBP1 SH3BGRL3 PRKD2 FAM229B RHPN1 LTBR STK32C ATP2B4 HS2ST1 NUDT21 ARSL FRMPD2 MCUR1 CHCHD5 ROBO1
STYK1 FARP1 SETD3 GPT2 HS3ST5 GINS4 XPOT TSPYL5 MIPOL1 CDH1 ZNF713 SOX10 SWAP70 GRM3 PCDH9 TIMP3 IGFN1 LRRC43 B4GALT2 HSPA9 CFAP90 CMAS CYTOR TRIM51G GFM2
COL5A2 DNAAF4 ACTR3 DLL1 RP9P CBR1 TAF10 STX2 LMBR1 NPTN MSMO1 PRKCQ POLR2A LPGAT1 ERF PLAAT2 NKX3-1 DNAJC16 AGPAT5 RAB6D AGA HHIP PRDM11 FAM149A ANKRD42
LOC400099 DCTN1-AS1 PEDS1-UBE2V1 ACTC1 ATP6V1E1 CHP2 SH3TC2 DOCK5 OLFML2B CCNB3 KDR EHD2 RYBP LARS1 CENPN TMEM132B TCHH TMEM53 MIR22HG CHSY3 ERLN CARTPT PTPRZ1 KLF2 KCNQ1
CPEB2 CHURC1 SLC67A1 GSTM2 GPR62 ADARB2 TGFBR3 AHR CARMN CSPG5 GLRX3 NCOA4 ANKRD18DP KIAA1755 LRP10 ROBO2 MYCT1 TMEM181 MACC1 LTBP4 SELENOP VAMP3 LPAR1 PON3 PHLPP1
YTHDF3 C2CD4C GJB3 BTBD10 SEC11C PANX1 LIPC CCDC91 KYAT3 CHMP1A GSTK1 SFTPC GPR12 LIAT1 SIRT3 PXYLP1 AQP4-AS1 OR51A7 CCDC74A CXCL16 RAP2C MAP7D2 GPSM2 GTF2H5 GLG1
INGX KCNA6 LOC440292 UBE2NL CRYZ STAR MRPS17 LPCAT2 HCLS1 INSL5 LRRTM1 ABRACL ANGEL1 PTMA TMEM273 MMP28 SLC25A37 CAV2 DENND10 KCNF1 BLVRB ABCG2 IFI44L CYSTM1 UBL3
AGGF1 PXDN HABP2 FOXC1 LASP1 USB1 RHBDL2 PALS1 GAL3ST1 CACNB1 BST2 EEF2KMT DNAJC25-GNG10 IMPA1 TGFBR2 CPNE7 ADM2 LGALS1 HBE1 ATP10D BTC KCNAB2 TMEM91 GNG5 NTAN1
SAR1B BCAT1 USP17L8 PDLIM5 TRIM38 CYP1B1-AS1 AEBP1 C11orf71 ENGASE TRAM2-AS1 ACTN3 LOC100268168 HDAC4 PYY2 DNAJC6 NOVA2 DOCK8 NPHS2 SLC22A3 C5orf58 CHAT PDGFA DRAM1 KHSRP HSPB1
ZFP41 LDAH CHRM2 AGPAT1 PRKCI HSD17B4 F12 CCDC92 MOXD1 GJC2 CXCR4 PTGIR EMC10 TNFSF13 SEM1 ETS2 NMRAL1 FHIT EDNRA OPN4 TUBB4B KCTD21 KIF21B BEX4 ZNF853
ANXA4 LITAF CYB5D2 LRRC8D DPCD PAK1IP1 FAM86C2P NOL6 LINC01590 LRRC10B GCNT4 CALCOCO2 RNFT2 LETM1 ACTN1 SYTL4 YAP1 MAP2 KNOP1 ORAI1 REEP5 DENND3 CDH20 MMD EDN1
RAC2 MOBP GABRE CLDN11 P2RY14 CIMAP3 GNAI1 NPHS1 S100A10 SLC2A10 FBXO7 RNF181 LRRC8B PNMT POLD4 SAYSD1 NDE1 MAGEL2 HIGD1A HOXB13 RBBP5 TMEM42 TRNT1 ROMO1 SULT1C4
PRRG3 B9D2 FAM177A1 SLC17A8 GCSH CD53 CASC15 ADGRL3 PLAAT5 ENC1 LOC100288911 TOP1P1 ENG RGMA FOXK2 NCAM1 MAG MSANTD3 TSHZ3

Gene set: IX
